Organism: Arabidopsis thaliana
Source: Gene Ontology annotations
Aspect: cellular component
Evidence codes: IDA direct assay

Genes annotated directly (1):
- Lhca5: part of, IDA PMID:15356385

GO term: photosystem I antenna complex
The antenna complex of photosystem I. A photosystem has two closely linked components, an antenna containing light-absorbing pigments and a reaction center. Each antenna contains one or more light-harvesting complexes (LHCs).
Identifier: GO:0009782
Parent terms: is a membrane protein complex; part of photosystem I
